# ZKSCAN1 (zinc finger with KRAB and SCAN domains 1)

Organism: Homo sapiens
Source: ChEA3 tissue library, heart
Content: genes co-expressed with the factor in samples of this tissue

Co-expressed genes (300):
PBRM1, ZNF160, SMAD4, HACD2, EIF4G3, RBM39, BNIP2, IFT81, TGS1, PLEKHM3, ZNF417, UTP23, ADNP2, RHBDD1, CXorf38, ZNF891, C17orf75, ABCB10, ZNF567, CEP126, LRRC37A3, RNF213, ZEB2, STEEP1, RALGAPB,
IGF2R, SPACA6, WDR7, ZNF282, LRBA, MEMO1, NBPF9, PSMC2, WDR54, PRSS27, DAPK1, RAB11FIP4, NAMPTP1, DSE, GNL3LP1, RRP1, COL9A1, MTND5P29, CHD2, EXD3, WDR83, TUBAP2, PCNP, CHD1, PIK3C2A,
MNDA, PTPN11, MGA, MTND5P11, EPOR, JCAD, ELAVL1, UBXN7, CDK13, PRKAA1, NRF1, TNKS, CHD6, NSD3, NPHP3, RAC3, PLEKHG3, BTBD7, SNAP23, AKAP11, TMT1A, ZC3H11A, UGGT1, INVS, TTC17,
RNF14, LATS1, RC3H2, ICE1, TCF12, ARL10, PSMD11, NR2C2, ARID4B, ZFYVE9, KIF2A, PIK3C3, AHCTF1, SPAG9, ZNF841, TNKS2, CDK19, ZKSCAN8, ARFGEF1, MED23, PARD3B, OGT, PCLAF, KCNJ5, SH3YL1,
PDZD8, ZBED6, NUFIP2, KIFAP3, SAFB, AAK1, ZNF623, SENP5, BBX, RAPGEF6, ZNF426, SCAF11, TTC3, MIA3, ATRN, UBR5, GLG1, GADD45A, ARHGAP21, TUBG1, CAPN7, ZNF587, BOD1L1, TP53BP1, RANBP2,
APPBP2, TBC1D5, AGO3, SPG11, PIK3R4, RUFY3, MAN1A2, REV3L, KCTD20, VIRMA, SETX, LRP6, CAMSAP2, RPL32P3, UBXN11, MAP3K2, HECTD1, ANKRD17, AKAP10, CRTAP, ATP11B, DICER1, SETD2, DNAJC13, NIPBL,
ICE2, RSPH3, ZNF117, USP8, XXBAC-B562F10.11, ZFR, ZNF507, USP32, GON4L, SLC60A2, ZNF445, ZSCAN30, ASPA, ATP9A, NPEPPS, WDFY3, GK5, SOS1, DENND4C, CLTC, ZNF318, MBD5, UTP14C, ZFP62, DDX6,
SH3BP5, GPALPP1, TMED8, CHD8, ZNF451, ZBTB33, TCEANC2, KANSL1, ZNF606, SMAD2, ZNF616, TNRC6A, SECISBP2L, S100PBP, MKLN1, APAF1, POFUT3, HBG1, GOLGB1, STK3, PTPN14, TRMT10B, ATF2, DOCK7, JMJD1C,
DHX8, FAM120B, WDR19, BDP1, SRBD1, TPR, FHIP2A, VHL, RASSF8, WWC2, APC, YEATS2, PPM1G, NEK1, ATM, SON, ZDBF2, ZNF594, IREB2, RPGRIP1L, DOP1A, ARHGAP32, THUMPD1, SMC5, SYNRG,
STAG1, ZNF81, ITPR1, JMY, LRIG2, UBE4A, RBAK, ULK2, MLH3, ZFC3H1, HIVEP1, PALS1, UBN2, SLX4IP, VPS54, HOOK3, ZNF518B, FZR1, MED1, NCBP1, ASH1L, JAM2, CEP290, PRR14L, MAGI3,
XIAP, RAB22A, RNF170, RSF1, GDAP2, AFF4, WDR11, NKTR, ERCC6L2, PCSK6, DYNC1H1, LRCH1, TASOR, ZKSCAN3, SCAF8, TCTN1, GIGYF2, ZNF37BP, SKIC3, BIRC6, SF3B1, CMPK1, KMT2E, NBAS, KLHL9,
SMAD5, WDR48, ASXL2, KIF3A, CMTR2, AASDH, SOAT1, ERV3-1, ZNF776, TTC14, FKTN, TUT4, SLC35D1, ATF7IP, PCDHGB7, MACF1, SEC24B, PDS5B, FBXW2, ENTPD5, BAZ1B, ZSCAN29, ZNF510, WAPL, PAN3
